hair disease
Homo sapiens, Rat Genome Database disease ontology annotations

An integumentary system disease that is located in hair.

Identifier: DOID:421
Synonyms: hair diseases
Parent terms: is a integumentary system disease; is a skin disease
Child terms with annotated genes: monilethrix (3); Bamforth-Lazarus syndrome (2); Bjornstad syndrome (1); brachycephaly, trichomegaly, and developmental delay (1); inflammatory poikiloderma with hair abnormalities and acral keratoses (1); trichorhinophalangeal syndrome type III (1); Naxos disease (3); trichohepatoenteric syndrome (3); trichodontoosseous syndrome (1); familial isolated trichomegaly (53); familial woolly hair syndrome (7); pure hair and nail ectodermal dysplasia (3); photosensitive trichothiodystrophy 1 (4); trichorhinophalangeal syndrome type I (1); Menkes disease (3); hypertrichosis (65); folliculitis (2); hypotrichosis (148); Pili Torti (1); Hirsutism (56); Uncombable Hair Syndrome (3); Pseudofolliculitis Barbae (1); MICROCEPHALY, DEVELOPMENTAL DELAY, AND BRITTLE HAIR SYNDROME (1); Trichohepatoneurodevelopmental Syndrome (1); Curly Hair-Ankyloblepharon-Nail Dysplasia Syndrome (1)
Further genes annotated only to more specific terms: 314
Evidence codes: EXP inferred from experiment; IAGP association of genotype and phenotype

Genes annotated directly (5):
- KRT86 (keratin 86): susceptibility, IAGP PMID:9241275
- EIF2AK4 (eukaryotic translation initiation factor 2 alpha kinase 4): EXP from CTD PMID:21239484
- KRT81 (keratin 81): susceptibility, IAGP PMID:9402962
- SHOC2 (SHOC2 leucine rich repeat scaffold protein): EXP from CTD PMID:19684605
- ARG1 (arginase 1): EXP from CTD PMID:21239484
